GO0090244 wnt receptor signaling pathway involved in somitogenesis
Mus musculus, miEAA, miRWalk GO mature

microRNAs (10):
mmu-miR-295-3p, mmu-miR-181a-5p, mmu-miR-7b-5p, mmu-miR-292a-3p, mmu-miR-290a-3p, mmu-miR-9-5p, mmu-miR-293-3p, mmu-miR-294-3p, mmu-miR-291a-3p, mmu-miR-124-3p
